# U12-TYPE SPLICEOSOMAL COMPLEX

Organism: Homo sapiens
Source: Enrichr library COMPARTMENTS Curated 2025
Set type: proteins located in a subcellular compartment
Resource: https://compartments.jensenlab.org/Search

Genes (25):
DHX15 LSM7 PDCD7 PHF5A RBM41 RNPC3 SF3B1 SF3B2 SF3B3 SF3B4 SF3B5 SF3B6 SNRNP25 SNRNP35 SNRNP48 SNRPB SNRPD2 SNRPD3 SNRPE SNRPF SNRPG YBX1 ZCRB1 ZMAT5 ZRSR2
